Cyclin D3-CDK4 complex
Homo sapiens, Enrichr library Jensen COMPARTMENTS

Set type: proteins located in a subcellular compartment
Resource: http://compartments.jensenlab.org/

Genes (32):
- ADGRL3 (adhesion G protein-coupled receptor L3)
- AKAP8 (A-kinase anchoring protein 8)
- AKT1S1 (AKT1 substrate 1)
- B4GALT1 (beta-1,4-galactosyltransferase 1)
- CCND1 (cyclin D1)
- CCND2 (cyclin D2)
- CCND3 (cyclin D3)
- CDK1 (cyclin dependent kinase 1)
- CDK11A (cyclin dependent kinase 11A)
- CDK11B (cyclin dependent kinase 11B)
- CDK2 (cyclin dependent kinase 2)
- CDK4 (cyclin dependent kinase 4)
- CDK6 (cyclin dependent kinase 6)
- CDK7 (cyclin dependent kinase 7)
- CDKN1A (cyclin dependent kinase inhibitor 1A)
- CDKN1B (cyclin dependent kinase inhibitor 1B)
- CDKN2A (cyclin dependent kinase inhibitor 2A)
- CEBPA (CCAAT enhancer binding protein alpha)
- CEBPB (CCAAT enhancer binding protein beta)
- CELF1 (CUGBP Elav-like family member 1)
- DLG1 (discs large MAGUK scaffold protein 1)
- E2F2 (E2F transcription factor 2)
- EGF (epidermal growth factor)
- HDAC5 (histone deacetylase 5)
- HDAC7 (histone deacetylase 7)
- PDIA3 (protein disulfide isomerase family A member 3)
- PLCB1 (phospholipase C beta 1)
- PRDX6 (peroxiredoxin 6)
- RB1 (RB transcriptional corepressor 1)
- RBL1 (RB transcriptional corepressor like 1)
- RPTOR (regulatory associated protein of MTOR complex 1)
- TAF9 (TATA-box binding protein associated factor 9)
